Organism: Homo sapiens
Source: Gene Ontology annotations
Aspect: molecular function
Evidence codes: IBA biological aspect of ancestor; IDA direct assay; IEA electronic annotation

Genes annotated directly (2):
- TAS1R2: contributes to, IDA PMID:16720576; IBA | enables, IEA
- TAS1R3: contributes to, IDA PMID:16720576; IBA

Complexes and other annotated entities (1):
- TAS1R2: contributes to, IDA PMID:16720576; IBA | enables, IEA

GO term: sweet taste receptor activity
Combining with soluble sweet compounds to initiate a change in cell activity. These receptors are responsible for the sense of sweet taste.
Identifier: GO:0033041
Parent terms: is a taste receptor activity
